Organism: Homo sapiens
Source: Harmonizome dataset GAD Gene-Disease Associations
Set type: disease
Association: gene-disease associations curated from genetic association studies
Measurement: genetic association by data aggregation from genome-wide association and other genetic association studies

Genes (9):
CFTR, HLA-A, HLA-B, HLA-C, HLA-DQB1, HLA-DRB1, LTA, TLR4, TNF

Set: typhoid fever
A primary bacterial infectious disease that is a communicable systemic illness, has_material_basis_in Salmonella enterica subsp enterica serovar Typhi, which is transmitted_by ingestion of food or water contaminated with the feces of an infected person. The infection has_symptom fever, has_symptom diarrhea, has_symptom prostration, has_symptom headache, has_symptom splenomegaly, has_symptom liver enlargement, has_symptom eruption of rose-colored spots, and has_symptom leukopenia. (Human Disease Ontology, DOID_13258)
